Compound: BMS-681
Species: Homo sapiens
Database: Probes & Drugs

Targets (6):
- CCR2 (C-C motif chemokine receptor 2): antagonist; biochemical pActivity 9.15
- CCR5 (C-C motif chemokine receptor 5): antagonist; biochemical pActivity 8.62; cellular pActivity 8.62
- CHRM1 (cholinergic receptor muscarinic 1): biochemical pActivity 6.47
- CHRM2 (cholinergic receptor muscarinic 2): biochemical pActivity 5.4
- CHRM4 (cholinergic receptor muscarinic 4): biochemical pActivity 6.06
- KCNH2 (potassium voltage-gated channel subfamily H member 2): cellular pActivity 5.75
